Set: Cystosarcoma phyllodes
Species: Homo sapiens
Database: Enrichr library Rare Diseases AutoRIF Gene Lists
Set type: genes associated with a disease
Resource: https://amp.pharm.mssm.edu/geneshot/

Genes (259):
ABCA8, ABL1, ACR, ACTA2, ADM, AGA, AHR, AKT1, ALDH1A1, ANG, APC, APOD, ATRX, AXIN2, AXL, BAD, BAX, BCL2, BCR, BECN1, BIRC5, BOLL, BRAF, BRCA1, BRCA2,
C2, C3, CA2, CA9, CALY, CASP3, CAST, CCL18, CCL19, CCN2, CCNB1, CCNC, CCND1, CD1A, CD34, CD44, CD68, CD72, CD99, CDH1, CDK4, CDK8, CDKN2A, CDKN2B, CEACAM5,
CEACAM6, CFP, CHIA, CIC, CKAP4, CKS1B, CLDN3, COIL, COL3A1, CSMD3, CTNNB1, CXCL12, CXCR4, DAO, DAP, DAXX, DCT, DDIT3, EGF, EGFR, EPCAM, EPS15, ERBB2, ERBB4, EZH2,
FABP4, FAP, FAS, FASN, FAU, FBXW7, FES, FGF1, FGF2, FGF4, FGFR1, FGFR3, FHIT, FLNA, FN1, FOS, FOXC2, FRY, FUS, FXYD3, GAN, GATA3, GFAP, GLDC, GPI,
GSTP1, HBEGF, HDAC1, HGF, HIF1A, HMGA2, HOXB13, HP, IGF1R, IGF2, ILK, IMP3, INHA, KIAA1549, KIT, KMT2D, KRAS, KRT15, KRT5, KY, LAMC2, LOXL2, LTA, LUM, MACROD2,
MAK, MAL, MAP1LC3B, MARCO, MCM2, MDM2, MDM4, MED1, MED12, MED13, MED13L, MED14, MED15, MED17, MED24, MEST, MGMT, MIB1, MKI67, MLH1, MMP14, MMP2, MMUT, MSC, MTOR,
MUC1, MVD, MYBL1, MYC, MYOD1, NAB2, NCOA3, NES, NF1, NME1, NOD1, NOD2, NODAL, NOS2, NOS3, NPL, NRAS, OSCAR, PAM, PARVA, PAX2, PAX3, PAX8, PCNA, PDF,
PDGFRA, PDGFRB, PDZD2, PGP, PGR, PHGDH, PIK3CA, PIP, POLE, POR, POSTN, PPL, PRAME, PSAT1, PSPH, PTEN, PTGS2, PTS, PTTG1, RAF1, RARA, RASSF1, RB1, REN, RHEB,
RXRA, S100A4, SCGB3A1, SDHA, SDHB, SETD2, SFN, SFRP4, SHBG, SHMT1, SIX1, SLC16A4, SLC1A5, SMAD7, SNAI1, SOX10, SPARC, SQSTM1, SRC, SRI, STAR, STAT6, STS, SYP, TACC3,
TAGLN, TANK, TCN1, TERT, TFEC, TFF1, TGFB2, TGFBR2, THRA, TNN, TOP2A, TP53, TP63, TP73, TSC2, TTF1, TWIST1, TXNIP, TXNRD1, UBC, UCHL1, VCAM1, VEGFA, VIM, VIP,
WEE1, WIF1, WNT1, WNT2, WNT3A, WNT5A, WT1, YAP1, ZEB1
